# NFYB (nuclear transcription factor Y subunit beta)

Organism: Homo sapiens
Source: ChEA3 tissue library, heart
Content: genes co-expressed with the factor in samples of this tissue

Co-expressed genes (300):
MIMS2, ORMDL1, PAIP1, TSC22D1, GRSF1, MAP3K7, SKP1, RWDD4, UBE2E2, MFF, DRAM2, ABHD13, ATG4C, MKRN2, ZFAND6, MRPL32, UBE2L6, TMED10, LYPLA1, INSIG2, MEAF6, UBE2D3, GGPS1, AKAP3, URI1,
AMACR, PSMA1, SNX3, SC5D, C1orf52, RAB11A, SMAP1, NPRL2, RSPO3, BNIP3, EMC2, ENOX2, RBM7, UBQLN2, GSTA4, MORF4L1, MBLAC2, TBPL1, PPP2CA, NKAPD1, VAPA, PIGX, TAFA4, PDCD2, KRCC1,
THAP1, PSMC6, RNF139, ATG5, NDFIP1, HDHD2, WASL, PRRT1, RNF146, FAM8A1, AMZ2, ACP1, TENT4B, TMEM14C, DPCD, DYNLT2, RXRG, HIKESHI, ZNF302, SELENOT, SRI, NIPSNAP3A, LAMTOR3, HSF2, EID2,
SMIM19, AZI2, RTRAF, DORIP1, HDIP1, FBXO11, SUMO1, TAF7, CASP9, ARMC1, SCCPDH, TDP2, MIX23, ZNF271P, CREBL2, DRC10, NDFIP2, SPCS2, FAM3C, TPI1, ERP44, GOLGA7, ZCCHC10, COA5, ACOT13,
AK6, RNF170, NT5C3B, VMA22, CIAO2A, ARPC1A, CACYBP, CNOT7, KCTD6, NIT1, ARL3, HABP4, RNF11, HPF1, SF3B6, ZDHHC7, DUS4L, PRPH2, FAM162A, HMGN3, ACTR6, RPAP3, ABRAXAS2, CCNY, CHMP2B,
DCUN1D5, ATG12, CMAS, METTL23, MXI1, HNRNPH2, ATAD1, SFXN1, DENR, MRFAP1L1, EI24, TOMM70, ZCRB1, ISCA2, PSMG2, SUB1, PPCS, TRMT10C, COPS8, ATP6V1G1, UNCX, SAV1, PARS2, MED7, ABI1,
CAMTA1, CCDC43, NADK2, UBL3, PSMA4, SRR, DIMT1, ZKSCAN8P1, EPB41L1, MMAB, CNIH1, NKIRAS1, C5orf15, ALKBH5, GET1, RAB9A, RP9, SAMD1, RAB5A, RPF1, IL17D, PREP, UFM1, KBTBD7, EBAG9,
GMCL1, NARS1, DNAJC25, MRPL13, ARLN, SOD1, PABPN1, PGK1, ATP6V1G2, BID, MALT1, NCBP2, RAB24, RNF113A, CYP2R1, XPA, CIAPIN1, PRDX6, DHX32, FBXO33, GTF2F2, TRMT6, LAPTM4A, ADH5, ZC2HC1A,
REM2, EIF3J, TMEM50B, GOLIM4, MTCH2, THOC7, CGGBP1, PRPF39, ZFP2, TSPAN15, ANKMY2, TSN, AIDA, FBXO44, FBXO7, ANKRD49, C10orf88, DNAJB9, SPTSSA, GOPC, ABITRAM, CCZ1, TMEM242, CETN2, TM9SF2,
RAB1A, CHMP5, LIG4, PDK1, STX16-NPEPL1, USP14, ODAD3, SYF2, PSME3IP1, RBM17, DNAAF2, POLG2, APTX, PPP1CC, C6orf120, PMPCB, RHEB, HNRNPLL, TXNL4A, LYSET, DGCR6, RCCD1, ISY1, ANAPC13, ERGIC2,
RBM22, PPP4R3A, KCMF1, ZNF449, VCF1, TRMT1L, METTL18, TGFB2, ANKRD46, ARL14EP, TSPAN13, PCMT1, RWDD1, SYNGR1, REXO4, MED29, RNF114, HNRNPK, TPMT, KPNA3, TMEM161A, AHSA2P, ADRA2B, TRMT11, MORN2,
FKBP3, RAB5B, KRTCAP2, ZNF706, YWHAQ, TMEM135, ANKRA2, DSTN, PPIC, DMRTA1, CDK9, SDAD1P1, POLR1D, SNRNP27, RFXAP, NPFFR2, CEP20, NSMCE3, RCHY1, HESX1, HSDL1, GSPT2, BBS10, SNRNP48, MAGEF1
